Organism: Homo sapiens
Source: Rat Genome Database disease ontology annotations
Further genes annotated only to more specific terms: 3142
Evidence codes: IAGP association of genotype and phenotype; IDA direct assay; IEP expression pattern; IMP mutant phenotype; ISO sequence orthology

Genes annotated directly (57):
- AKT1 (AKT serine/threonine kinase 1): IAGP from ClinVar PMID:17611497
- APC (APC regulator of Wnt signaling pathway): IAGP from ClinVar; IAGP from ClinVar PMID:10051640; IAGP from ClinVar PMID:10077047; 33 more
- ATM (ATM serine/threonine kinase): IAGP from ClinVar PMID:10023947; IAGP from ClinVar PMID:10425038; IAGP from ClinVar PMID:12673804; 1 more
- AXIN2 (axin 2): IAGP from ClinVar PMID:21472303; IAGP from ClinVar PMID:25741868; IEP PMID:11809809
- BARD1 (BRCA1 associated RING domain 1): IAGP from ClinVar PMID:25741868
- BMPR1A (bone morphogenetic protein receptor type 1A): IAGP from ClinVar PMID:25741868
- BRAF (B-Raf proto-oncogene, serine/threonine kinase): IAGP from ClinVar; IAGP from ClinVar PMID:12068308 | treatment, IMP PMID:22319199
- BRCA2 (BRCA2 DNA repair associated): IAGP from ClinVar PMID:25741868
- BUB1B (BUB1 mitotic checkpoint serine/threonine kinase B): IAGP from ClinVar PMID:25741868
- CALR (calreticulin): treatment, IMP PMID:9858521
- CRKL (CRK like proto-oncogene, adaptor protein): IEP PMID:16391854
- CXCL10 (C-X-C motif chemokine ligand 10): treatment, ISO PMID:30381616
- CXCL6 (C-X-C motif chemokine ligand 6): disease progression, ISO PMID:18413816
- EFNB2 (ephrin B2): ameliorates, IMP PMID:15083195
- FANCE (FA complementation group E): IAGP from ClinVar PMID:25058500
- FGFR3 (fibroblast growth factor receptor 3): IAGP from ClinVar PMID:10053006; IAGP from ClinVar PMID:10360392; IAGP from ClinVar PMID:10471491; 3 more
- FLCN (folliculin): IAGP from ClinVar PMID:25741868
- FLT1 (fms related receptor tyrosine kinase 1): IAGP from ClinVar; IAGP from ClinVar PMID:25741868
- FLT3LG (fms related receptor tyrosine kinase 3 ligand): treatment, IMP PMID:10842197
- FLT4 (fms related receptor tyrosine kinase 4): IAGP from ClinVar; IAGP from ClinVar PMID:25741868
- FOXA1 (forkhead box A1): disease progression, IEP PMID:33296605
- FUT1 (fucosyltransferase 1 (H blood group)): susceptibility, ISO PMID:9935164
- FUT2 (fucosyltransferase 2 (H blood group)): treatment, ISO PMID:7525057
- HLA-DQA1 (major histocompatibility complex, class II, DQ alpha 1): susceptibility, IAGP PMID:11972882
- HPGD (15-hydroxyprostaglandin dehydrogenase): IMP PMID:19494278
- IGF2R (insulin like growth factor 2 receptor): IEP PMID:29940770
- KDR (kinase insert domain receptor): IAGP from ClinVar | treatment, ISO PMID:12415261
- KMT2D (lysine methyltransferase 2D): IEP PMID:20433758
- MLH1 (mutL homolog 1): IAGP from ClinVar; IAGP from ClinVar PMID:12067992; IAGP from ClinVar PMID:12362047; 5 more
- MSH2 (mutS homolog 2): IAGP from ClinVar; IAGP from ClinVar PMID:10523644; IAGP from ClinVar PMID:10777691; 11 more
- MSH6 (mutS homolog 6): IAGP from ClinVar; IAGP from ClinVar PMID:10508506; IAGP from ClinVar PMID:10537275; 14 more
- MUTYH (mutY DNA glycosylase): IAGP from ClinVar PMID:12606733; IAGP from ClinVar PMID:14579148; IAGP from ClinVar PMID:16140997; 4 more
- MYD88 (MYD88 innate immune signal transduction adaptor): treatment, ISO PMID:20823152
- PALB2 (partner and localizer of BRCA2): IAGP from ClinVar; IAGP from ClinVar PMID:18053174; IAGP from ClinVar PMID:25085752; 2 more
- PDGFRA (platelet derived growth factor receptor alpha): IAGP from ClinVar PMID:24033266
- PIK3CA (phosphatidylinositol-4,5-bisphosphate 3-kinase catalytic subunit alpha): IAGP from ClinVar PMID:15016963; IAGP from ClinVar PMID:17376864; IAGP from ClinVar PMID:25741868
- PMS2 (PMS1 homolog 2, mismatch repair system component): IAGP from ClinVar; IAGP from ClinVar PMID:10037723; IAGP from ClinVar PMID:21376568; 1 more
- POLD1 (DNA polymerase delta 1, catalytic subunit): IAGP from ClinVar PMID:25741868; IAGP from ClinVar PMID:28492532
- POLE (DNA polymerase epsilon, catalytic subunit): IAGP from ClinVar PMID:16199547; IAGP from ClinVar PMID:23230001; IAGP from ClinVar PMID:25741868; 1 more
- PPARG (peroxisome proliferator activated receptor gamma): IAGP from ClinVar; IAGP from ClinVar PMID:25741868
- PRF1 (perforin 1): ISO PMID:22420317
- PTEN (phosphatase and tensin homolog): IAGP from ClinVar PMID:25741868
- REV3L (REV3 like, DNA directed polymerase zeta catalytic subunit): IAGP from ClinVar PMID:25058500
- SLCO1B3 (solute carrier organic anion transporter family member 1B3): IEP PMID:19074900
- SMAD4 (SMAD family member 4): IAGP from ClinVar; IAGP from ClinVar PMID:10398437
- SRC (SRC proto-oncogene, non-receptor tyrosine kinase): IEP PMID:2436227
- STK11 (serine/threonine kinase 11): IAGP from ClinVar PMID:28492532
- TGFB1 (transforming growth factor beta 1): disease progression, IEP PMID:11166150
- TGFB2 (transforming growth factor beta 2): ISO PMID:10416598 | disease progression, IEP PMID:11166150
- TLR3 (toll like receptor 3): IEP PMID:23467704
- TNFRSF17 (TNF receptor superfamily member 17): IDA PMID:11104810
- TNFRSF1A (TNF receptor superfamily member 1A): IEP PMID:1655258
- TNFRSF1B (TNF receptor superfamily member 1B): IEP PMID:1655258
- TP53 (tumor protein p53): IAGP from ClinVar PMID:10411893; IAGP from ClinVar PMID:11406645; IAGP from ClinVar PMID:11782540; 1 more
- TYMS (thymidylate synthetase): IMP PMID:17848948
- UBA52 (ubiquitin A-52 residue ribosomal protein fusion product 1): IEP PMID:8541345
- VEGFA (vascular endothelial growth factor A): treatment, IDA PMID:18657413

Genes annotated directly: IAGP from ClinVar (7):
BCL10, BRCA1, CDH1, EPCAM, PTPN12, PTPRJ, RAD54B

Disease: colon carcinoma
A colon cancer that has material basis in abnormally proliferating cells derives from epithelial cells.
Identifier: DOID:1520
Synonyms: carcinoma of colon; colonic carcinoma
Parent terms: is a colon cancer; is a carcinoma
Child terms with annotated genes: colon adenocarcinoma (3164)
